microtubule binding
Nakaseomyces glabratus CBS 138, Gene Ontology annotations

Binding to a microtubule, a filament composed of tubulin monomers.

Identifier: GO:0008017
Parent terms: is a tubulin binding
Child terms with annotated genes: microtubule plus-end binding (1); microtubule lateral binding (1)
Aspect: molecular function
Evidence codes: IDA direct assay; IEA electronic annotation

Genes annotated directly (2):
- CAGL0D02684g: contributes to, IEA
- VIK1 (Vik1p): contributes to, IDA PMID:23043140

Genes annotated directly: enables, IEA (6):
CAGL0B03641g, CAGL0H09438g, CAGL0I07029g, CAGL0L05104g, CAGL0L10626g, CAGL0M02189g

Further genes annotated to more specific terms (1):
CAGL0M07898g
